GO term: response to amino acid
Species: Xenopus laevis
Database: Gene Ontology annotations
Description: Any process that results in a change in state or activity of a cell or an organism (in terms of movement, secretion, enzyme production, gene expression, etc.) as a result of an amino acid stimulus. An amino acid is a carboxylic acids containing one or more amino groups.
Identifier: GO:0043200
Synonyms: response to amino acid stimulus
Parent terms: is a response to acid chemical
Child terms with annotated genes: cellular response to amino acid stimulus (18)
Aspect: biological process
Evidence codes: IEA electronic annotation; ISS sequence or structural similarity

Genes annotated directly (4):
- rragd.L (Ras related GTP binding D L homeolog): acts upstream of or within, IEA
- rragc.S (Ras related GTP binding C S homeolog): acts upstream of or within, IEA
- rragd.S (Ras related GTP binding D S homeolog): acts upstream of or within, IEA
- meak7.L (MTOR associated protein, eak-7 homolog L homeolog): acts upstream of or within, ISS

Further genes annotated to more specific terms (15):
cpeb1.L cpeb1.S klhl22.L klhl22.S lamtor1.S lamtor2.L lamtor2.S lamtor3.L lamtor3l.L lamtor4.S lamtor5.S rraga.L rraga.S sh3bp4.L sh3bp4.S
